Phenotype: Hypotonia
Organism: Homo sapiens
Source: Human Phenotype Ontology gene annotations (part 4 of 5)
Further genes annotated only to more specific terms: 449
Hypotonia is an abnormally low muscle tone (the amount of tension or resistance to movement in a muscle). Even when relaxed, muscles have a continuous and passive partial contraction which provides some resistance to passive stretching. Hypotonia thus manifests as diminished resistance to passive stretching. Hypotonia is not the same as muscle weakness, although the two conditions can co-exist.
Identifier: HP:0001252
Synonyms: Low muscle tone; Low or weak muscle tone; Muscle hypotonia; Muscular hypotonia
Parent terms: is a Abnormal muscle tone
Child terms with annotated genes: Facial hypotonia (57); Generalized hypotonia (700); Neonatal hypotonia (202); Severe muscular hypotonia (70); Axial hypotonia (364); Floppy infant (205); Appendicular hypotonia (27); Oral motor hypotonia (3); Frog-leg posture (3)

Genes with this phenotype in their diseases, continued:
- WASHC4: intellectual developmental disorder, autosomal recessive 43 (OMIM:615817, 2/2)
- SLC25A3: cardiomyopathy-hypotonia-lactic acidosis syndrome (OMIM:610773); Cardiomyopathy-hypotonia-lactic acidosis syndrome (ORPHA:91130, very frequent)
- ZNF462: Weiss-Kruszka Syndrome (ORPHA:502430, frequent)
- NALCN: Congenital limbs-face contractures-hypotonia-developmental delay syndrome (ORPHA:562528, frequent); congenital contractures of the limbs and face, hypotonia, and developmental delay (OMIM:616266, 7/13)
- SETD5: Distal deletion 3p syndrome (ORPHA:1620, frequent)
- PUS3: severe growth deficiency-strabismus-extensive dermal melanocytosis-intellectual disability syndrome (OMIM:617051, 1/3)
- ZEB2: Mowat-Wilson syndrome (OMIM:235730, 7/22)
- TRAF7: cardiac, facial, and digital anomalies with developmental delay (OMIM:618164, 19/49)
- HADHB: Mitochondrial trifunctional protein deficiency (ORPHA:746, frequent)
- BCKDHA (branched chain keto acid dehydrogenase E1 subunit alpha): maple syrup urine disease type 1A (OMIM:248600)
- SLC39A8 (solute carrier family 39 member 8): SLC39A8-CDG (OMIM:616721, 8/8)
- ATP5PO: Isolated ATP synthase deficiency (ORPHA:254913, frequent); mitochondrial complex V (ATP synthase) deficiency, nuclear type 7 (OMIM:620359, 1/1)
- STT3A: STT3A-congenital disorder of glycosylation (OMIM:615596, 2/2)
- IVD: Isovaleric acidemia (ORPHA:33, frequent)
- ACAT1: Beta-ketothiolase deficiency (ORPHA:134, occasional)
- AHSG: Alopecia-intellectual disability syndrome (ORPHA:2850, very frequent)
- DUSP6: Kallmann syndrome (ORPHA:478, occasional)
- MRPS34: combined oxidative phosphorylation deficiency 32 (OMIM:617664)
- SEMA3A: Kallmann syndrome (ORPHA:478, occasional)
- GCH1: GTP cyclohydrolase I deficiency with hyperphenylalaninemia (OMIM:233910, 1/1)
- GABRG2: developmental and epileptic encephalopathy, 74 (OMIM:618396, 6/8); Genetic epilepsy with febrile seizure plus (ORPHA:36387, occasional)
- PIGG: Wolf-Hirschhorn syndrome (ORPHA:280, very frequent); Early-onset epilepsy-intellectual disability-brain anomalies syndrome (ORPHA:488635, very frequent)
- CANT1: Desbuquois dysplasia 1 (OMIM:251450)
- GNB5: GNB5-related intellectual disability-cardiac arrhythmia syndrome (ORPHA:542306, frequent); Lodder-Merla syndrome, type 1, with impaired intellectual development and cardiac arrhythmia (OMIM:617173, 6/9); language delay and attention deficit-hyperactivity disorder/cognitive impairment with or without cardiac arrhythmia (OMIM:617182, 6/9)
- PEX26: Infantile Refsum disease (ORPHA:772, frequent); Neonatal adrenoleukodystrophy (ORPHA:44, very frequent)
- NDUFA9: Isolated complex I deficiency (ORPHA:2609, very frequent)
- SLC25A46: neuropathy, hereditary motor and sensory, type 6B (OMIM:616505); Pontocerebellar hypoplasia type 1 (ORPHA:2254, very frequent)
- FHL1: X-linked Emery-Dreifuss muscular dystrophy (ORPHA:98863, occasional)
- SLC1A3: Alternating hemiplegia of childhood (ORPHA:2131, occasional)
- REL: 2p15p16.1 microdeletion syndrome (ORPHA:261349, frequent)
- BRAF: Noonan syndrome (ORPHA:648, frequent); Noonan syndrome 7 (OMIM:613706); cardiofaciocutaneous syndrome 1 (OMIM:115150, 14/19); 1 more
- SLC6A11 (solute carrier family 6 member 11): Proximal 3p25.3 microdeletion syndrome (ORPHA:435638, frequent)
- AP4E1: hereditary spastic paraplegia 51 (OMIM:613744, 2/2); Severe intellectual disability and progressive spastic paraplegia (ORPHA:280763, very frequent)
- UBE3C: neurodevelopmental disorder with absent speech and movement and behavioral abnormalities (OMIM:620270, 2/3)
- SOX5: Developmental and speech delay due to SOX5 deficiency (ORPHA:313892, frequent)
- NSUN2: intellectual developmental disorder, autosomal recessive 5 (OMIM:611091, 9/11)
- SMC3: Cornelia de Lange syndrome (ORPHA:199, occasional)
- CTNNB1: severe intellectual disability-progressive spastic diplegia syndrome (OMIM:615075, 3/4)
- SMG9: NEURODEVELOPMENTAL DISORDER WITH INTENTION TREMOR, PYRAMIDAL SIGNS, DYSPRAXIA, AND OCULAR ANOMALIES (OMIM:619995, 2/5)
- SYNE2: Autosomal dominant Emery-Dreifuss muscular dystrophy (ORPHA:98853, occasional)
- NPC1: Niemann-Pick disease, type C1 (OMIM:257220)
- PLA2G6: neurodegeneration with brain iron accumulation 2A (OMIM:256600)
- CAMKMT: 2p21 microdeletion syndrome (ORPHA:163693, very frequent)
- LTBP4 (latent transforming growth factor beta binding protein 4): cutis laxa with severe pulmonary, gastrointestinal and urinary anomalies (OMIM:613177, 3/4)
- NDNF: Kallmann syndrome (ORPHA:478, occasional)
- RXYLT1: Walker-Warburg syndrome (ORPHA:899, very frequent)
- TSHR: Hypothyroidism due to TSH receptor mutations (ORPHA:90673, very rare); Thyroid hypoplasia (ORPHA:95720, very frequent); Athyreosis (ORPHA:95713, very frequent)
- KCNT2: developmental and epileptic encephalopathy, 57 (OMIM:617771, 1/1)
- SRRM2: intellectual developmental disorder, autosomal dominant 72 (OMIM:620439, 4/22)
- MEGF10: MEGF10-related myopathy (OMIM:614399, 10/10); congenital myopathy 10B (OMIM:620249, 1/1)
- EP300: Rubinstein-Taybi syndrome due to EP300 haploinsufficiency (ORPHA:353284, occasional); Rubinstein-Taybi syndrome due to CREBBP mutations (OMIM:180849, 4/4)
- PRPS1 (phosphoribosyl pyrophosphate synthetase 1): Severe phosphoribosylpyrophosphate synthetase superactivity (ORPHA:411543, frequent); phosphoribosylpyrophosphate synthetase superactivity (OMIM:300661, 3/3)
- FIG4: Yunis-Varon syndrome (OMIM:216340, 14/15); Bilateral parasagittal parieto-occipital polymicrogyria (ORPHA:208441, occasional)
- SET: intellectual developmental disorder, autosomal dominant 58 (OMIM:618106, 1/5)
- ASCL1: Haddad syndrome (ORPHA:99803, frequent)
- BRD4: Cornelia de Lange syndrome (ORPHA:199, occasional)
- CAMK2B: intellectual developmental disorder, autosomal dominant 54 (OMIM:617799, 6/10)
- ANAPC7: Ferguson-Bonni neurodevelopmental syndrome (OMIM:619699, 8/11)
- SLC5A7: congenital myasthenic syndrome 20 (OMIM:617143, 2/5)
- POGZ: intellectual disability-microcephaly-strabismus-behavioral abnormalities syndrome (OMIM:616364, 8/27)
- AMMECR1: Alport syndrome-intellectual disability-midface hypoplasia-elliptocytosis syndrome (ORPHA:86818, frequent)
- HNRNPH1 (heterogeneous nuclear ribonucleoprotein H1): neurodevelopmental disorder with craniofacial dysmorphism and skeletal defects (OMIM:620083, 6/6)
- BUD23: Williams syndrome (ORPHA:904, frequent)
- HERC1: macrocephaly, dysmorphic facies, and psychomotor retardation (OMIM:617011, 2/2); Megalencephaly-severe kyphoscoliosis-overgrowth syndrome (ORPHA:457359, very frequent)
- MMAA: methylmalonic aciduria, cblA type (OMIM:251100, 1/1)
- KCNK3: developmental delay with sleep apnea (OMIM:621402, 8/8)
- ERCC6: COFS syndrome (ORPHA:1466, very frequent); Cockayne syndrome type 1 (ORPHA:90321, occasional); cerebrooculofacioskeletal syndrome 1 (OMIM:214150)
- NOTCH3: Lateral meningocele syndrome (ORPHA:2789, occasional); autosomal recessive cerebral arteriopathy with subcortical infarcts and leukoencephalopathy 1 (OMIM:621295, 8/18); lateral meningocele syndrome (OMIM:130720, 6/6)
- AGK: Sengers syndrome (OMIM:212350)
- THOC2: intellectual developmental disorder, X-linked, syndromic, Kumar type (OMIM:300957, 22/36); X-linked intellectual disability-short stature-overweight syndrome (ORPHA:457240, frequent)
- CACNA1B: neurodevelopmental disorder with seizures and nonepileptic hyperkinetic movements (OMIM:618497, 6/6)
- TCTN3: Orofaciodigital syndrome type 6 (ORPHA:2754, frequent); Isolated Joubert syndrome (ORPHA:475, very frequent)
- SLC34A3: hereditary hypophosphatemic rickets with hypercalciuria (OMIM:241530)
- ISCU (iron-sulfur cluster assembly enzyme): hereditary myopathy with lactic acidosis due to ISCU deficiency (OMIM:255125, 1/1)
- PSMD12: Stankiewicz-Isidor syndrome (OMIM:617516, 3/4)
- MED25: congenital cataract-microcephaly-nevus flammeus simplex-severe intellectual disability syndrome (OMIM:616449, 4/5); Basel-Vanagaite-Smirin-Yosef syndrome (ORPHA:464738, frequent)
- MVK: Mevalonic aciduria (ORPHA:29, very frequent); mevalonic aciduria (OMIM:610377, 1/1)
- UBA1: infantile-onset X-linked spinal muscular atrophy (OMIM:301830, 1/1)
- SLC1A4: Spastic tetraplegia-thin corpus callosum-progressive postnatal microcephaly syndrome (ORPHA:447997, frequent); spastic tetraplegia-thin corpus callosum-progressive postnatal microcephaly syndrome (OMIM:616657)
- GFPT1: congenital myasthenic syndrome 4C (OMIM:608931)
- GABBR2: Atypical Rett syndrome (ORPHA:3095, frequent)
- SLC17A5: Salla disease (OMIM:604369); free sialic acid storage disease, infantile form (OMIM:269920)
- AIFM1: severe X-linked mitochondrial encephalomyopathy (OMIM:300816, 2/2)
- NRCAM: neurodevelopmental disorder with neuromuscular and skeletal abnormalities (OMIM:619833, 4/10)
- BUB1B: Mosaic variegated aneuploidy syndrome (ORPHA:1052, occasional)
- VPS13B: Cohen syndrome (ORPHA:193, very frequent); Cohen syndrome (OMIM:216550, 1/1)
- BOLA3: Multiple mitochondrial dysfunctions syndrome type 2 (ORPHA:401874, frequent)
- CDC42BPB: Chilton-Okur-Chung neurodevelopmental syndrome (OMIM:619841, 9/12)
- COL5A2: Classical Ehlers-Danlos syndrome (ORPHA:287, frequent)
- ATIC: AICA-ribosiduria (OMIM:608688, 1/1)
- POLR3GL: short stature, oligodontia, dysmorphic facies, and motor delay (OMIM:619234, 2/3)
- AGTPBP1: neurodegeneration, childhood-onset, with cerebellar atrophy (OMIM:618276, 13/13); Pontocerebellar hypoplasia type 1 (ORPHA:2254, very frequent)
- TMEM106B: leukodystrophy, hypomyelinating, 16 (OMIM:617964, 2/4)
- HBA1: Alpha-thalassemia-intellectual disability syndrome linked to chromosome 16 (ORPHA:98791, frequent)
- CYP2R1: vitamin D hydroxylation-deficient rickets, type 1B (OMIM:600081)
- PUM1: neurodevelopmental disorder with motor abnormalities, seizures, and facial dysmorphism (OMIM:620719, 2/2)
- CD96: C syndrome (OMIM:211750); C syndrome (ORPHA:1308, frequent)
- NUDT2: intellectual developmental disorder with or without peripheral neuropathy (OMIM:619844, 5/5)
- CHRNE: congenital myasthenic syndrome 4C (OMIM:608931); congenital myasthenic syndrome 4B (OMIM:616324)
- SRCAP: developmental delay, hypotonia, musculoskeletal defects, and behavioral abnormalities (OMIM:619595, 18/30)
- QRICH1: Ververi-Brady syndrome 1 (OMIM:617982, 2/5)
- COLQ: Synaptic congenital myasthenic syndrome (ORPHA:98915, frequent); congenital myasthenic syndrome 5 (OMIM:603034)
- FGFR3: Thanatophoric dysplasia type 1 (ORPHA:1860, very frequent); Thanatophoric dysplasia type 2 (ORPHA:93274, very frequent); thanatophoric dysplasia type 1 (OMIM:187600)
- ZNF292: intellectual developmental disorder, autosomal dominant 64 (OMIM:619188, 10/27)
- LIPT2: encephalopathy, neonatal severe, with lactic acidosis and brain abnormalities (OMIM:617668, 2/3)
- EFEMP2: cutis laxa, autosomal recessive, type 1B (OMIM:614437, 1/1)
- SPARC (secreted protein acidic and cysteine rich): osteogenesis imperfecta type 17 (OMIM:616507, 1/2)
- VPS35L: 3C syndrome (ORPHA:7, very frequent)
- VPS11: VPS11-related autosomal recessive hypomyelinating leukodystrophy (ORPHA:466934, very frequent); leukodystrophy, hypomyelinating, 12 (OMIM:616683)
- LARS1: infantile liver failure syndrome 1 (OMIM:615438)
- GPT2: glutamate pyruvate transaminase 2 deficiency (OMIM:616281, 7/8)
- OCLN: pseudo-TORCH syndrome 1 (OMIM:251290, 3/5)
- POLD1: Familial colorectal cancer Type X (ORPHA:440437, frequent)
- APTX: coenzyme Q10 deficiency, primary, 1 (OMIM:607426, 1/1)
- PAN2: developmental delay with variable cardiac and renal congenital anomalies and dysmorphic facies (OMIM:621384, 3/3)
- SOS2 (SOS Ras/Rho guanine nucleotide exchange factor 2): Noonan syndrome (ORPHA:648, frequent)
- IYD: Familial thyroid dyshormonogenesis (ORPHA:95716, occasional)
- GAA: glycogen storage disease II (OMIM:232300)
- PLAGL1: Transient neonatal diabetes mellitus (ORPHA:99886, occasional)
- TSFM: fatal mitochondrial disease due to combined oxidative phosphorylation defect type 3 (OMIM:610505, 2/2)
- HEXB (hexosaminidase subunit beta): Sandhoff disease (OMIM:268800, 2/5)
- TCTN2 (tectonic family member 2): Isolated Joubert syndrome (ORPHA:475, very frequent); Joubert syndrome 24 (OMIM:616654, 1/1)
- NFIB: macrocephaly, acquired, with impaired intellectual development (OMIM:618286, 11/17)
- RYR1: King Denborough syndrome (OMIM:619542, 5/6); Central core disease (ORPHA:597, frequent); congenital multicore myopathy with external ophthalmoplegia (OMIM:255320, 16/17)
- DLK1: Kagami-Ogata syndrome due to paternal uniparental disomy of chromosome 14 (ORPHA:96334, occasional); Temple syndrome due to paternal 14q32.2 hypomethylation (ORPHA:254531, very frequent); Kagami-Ogata syndrome due to maternal 14q32.2 hypermethylation (ORPHA:254534, frequent); 3 more
- SPRED1: Legius syndrome (OMIM:611431); Legius syndrome (ORPHA:137605, very rare)
- TOR1A: early-onset generalized limb-onset dystonia (OMIM:128100)
- AFG3L2: optic atrophy 12 (OMIM:618977, 1/1)
- FMR1: Xq27.3q28 duplication syndrome (ORPHA:261483, frequent); Fragile X syndrome (ORPHA:908, frequent)
- COL6A2: Ullrich congenital muscular dystrophy 1B (OMIM:620727, 5/5)
- RNF2: Luo-Schoch-Yamamoto syndrome (OMIM:619460, 2/2)
- ATCAY: Cayman type cerebellar ataxia (OMIM:601238)
- EXT2: Seizures-scoliosis-macrocephaly syndrome (ORPHA:466926, frequent); seizures-scoliosis-macrocephaly syndrome (OMIM:616682, 4/4)
- SETBP1: intellectual developmental disorder, autosomal dominant 29 (OMIM:616078, 14/27)
- WDR73: CAMOS syndrome (ORPHA:83472, very frequent); Galloway-Mowat syndrome (ORPHA:2065, occasional); Galloway-Mowat syndrome 1 (OMIM:251300)
- PHOX2B: Haddad syndrome (ORPHA:99803, frequent); Congenital central hypoventilation syndrome (ORPHA:661, occasional)
- TIMM50: 3-methylglutaconic aciduria type 9 (OMIM:617698, 1/4); 3-methylglutaconic aciduria type 9 (ORPHA:505216, very frequent)
- MUSK: congenital myasthenic syndrome 4C (OMIM:608931); congenital myasthenic syndrome 9 (OMIM:616325, 1/1)
- TOPORS (TOP1 binding arginine/serine rich protein, E3 ubiquitin ligase): Orofaciodigital syndrome type 6 (ORPHA:2754, frequent)
- EXOC8: neurodevelopmental disorder with microcephaly, seizures, and brain atrophy (OMIM:619076, 1/3)
- STRADA: Polyhydramnios-megalencephaly-symptomatic epilepsy syndrome (ORPHA:500533, very frequent); polyhydramnios, megalencephaly, and symptomatic epilepsy (OMIM:611087, 16/16)
- DDB1 (damage specific DNA binding protein 1): White-Kernohan syndrome (OMIM:619426, 7/8)
- DIAPH1: Progressive microcephaly-seizures-cortical blindness-developmental delay syndrome (ORPHA:477814, occasional); progressive microcephaly-seizures-cortical blindness-developmental delay syndrome (OMIM:616632, 1/4)
- CDKL5: CDKL5-deficiency disorder (ORPHA:505652, frequent); Atypical Rett syndrome (ORPHA:3095, frequent); developmental and epileptic encephalopathy, 2 (OMIM:300672)
- PYCR2: PYCR2-related microcephaly-progressive leukoencephalopathy (ORPHA:481152, frequent)
- DOLK (dolichol kinase): DK1-congenital disorder of glycosylation (OMIM:610768, 3/4)
- PCGF2: turnpenny-fry syndrome (OMIM:618371, 5/13)
- CRPPA: muscular dystrophy-dystroglycanopathy (congenital with brain and eye anomalies), type A, 7 (OMIM:614643); Muscle-eye-brain disease (ORPHA:588, frequent); Walker-Warburg syndrome (ORPHA:899, very frequent)
- HADHA: Mitochondrial trifunctional protein deficiency (ORPHA:746, frequent); Long chain 3-hydroxyacyl-CoA dehydrogenase deficiency (ORPHA:5, frequent); mitochondrial trifunctional protein deficiency 1 (OMIM:609015, 14/17); 1 more
- SDHD: Mitochondrial Complex II Deficiency Nuclear Type 3 (OMIM:619167, 1/1)
- MTRFR (mitochondrial translation release factor in rescue): combined oxidative phosphorylation defect type 7 (OMIM:613559, 2/3)
- ELFN1: Dursun-Ozgul neurodevelopmental syndrome (OMIM:621344, 3/6)
- LGI1: developmental and epileptic encephalopathy 121 (OMIM:621475, 5/5)
- SKI (SKI proto-oncogene): Shprintzen-Goldberg syndrome (ORPHA:2462, very frequent); 1p36 deletion syndrome (ORPHA:1606, very frequent); Shprintzen-Goldberg syndrome (OMIM:182212, 26/37)
- NAE1: neurodevelopmental disorder with dysmorphic facies and ischiopubic hypoplasia (OMIM:620210, 3/4)
- MAGEL2: Prader-Willi syndrome due to paternal deletion of 15q11q13 type 2 (ORPHA:177904, frequent); Prader-Willi syndrome due to paternal deletion of 15q11q13 type 1 (ORPHA:177901, frequent); Prader-Willi syndrome due to maternal uniparental disomy of chromosome 15 (ORPHA:98754, frequent)
- MFSD2A: microcephaly 15, primary, autosomal recessive (OMIM:616486, 3/3)
- GPC4: Simpson-Golabi-Behmel syndrome (ORPHA:373, occasional)
- CTNND2: Monosomy 5p syndrome (ORPHA:281, very frequent)
- SYNGAP1: intellectual developmental disorder, autosomal dominant 5 (OMIM:612621, 3/3); Epilepsy with myoclonic-atonic seizures (ORPHA:1942, very rare); SYNGAP1-related developmental and epileptic encephalopathy (ORPHA:544254, frequent)
- BSND: Bartter disease type 4A (OMIM:602522); Bartter syndrome type 4 (ORPHA:89938, frequent)
- CASZ1: 1p36 deletion syndrome (ORPHA:1606, very frequent)
- SLC4A10: neurodevelopmental disorder with hypotonia and characteristic brain abnormalities (OMIM:620746, 1/1)
- HIRA: 22q11.2 deletion syndrome (ORPHA:567, very frequent)
- HBA2: Alpha-thalassemia-intellectual disability syndrome linked to chromosome 16 (ORPHA:98791, frequent)
- SYT2: myasthenic syndrome, congenital, 7B, presynaptic, autosomal recessive (OMIM:619461, 7/7)
- NPC2: Niemann-Pick disease, type C2 (OMIM:607625)
- DPYSL5: Ritscher-Schinzel syndrome 4 (OMIM:619435, 8/8); 3C syndrome (ORPHA:7, very frequent)
- SLC39A14: hypermanganesemia with dystonia 2 (OMIM:617013, 1/1)
- SEMA5A: Monosomy 5p syndrome (ORPHA:281, very frequent)
- DHX30: neurodevelopmental disorder with severe motor impairment and absent language (OMIM:617804, 12/12)
- SCN9A: neuropathy, hereditary sensory and autonomic, type 2A (OMIM:201300); Genetic epilepsy with febrile seizure plus (ORPHA:36387, occasional)
- KLF13: chromosome 15q13.3 microdeletion syndrome (OMIM:612001, 9/18)
- INPPL1 (inositol polyphosphate phosphatase like 1): Opsismodysplasia (ORPHA:2746, frequent); opsismodysplasia (OMIM:258480)
- BCORL1: Shukla-Vernon syndrome (OMIM:301029, 4/7)
- PPM1B: 2p21 microdeletion syndrome (ORPHA:163693, very frequent)
- NDUFS3: Isolated complex I deficiency (ORPHA:2609, very frequent)
- EXOSC1 (exosome component 1): pontocerebellar hypoplasia, type 1F (OMIM:619304, 1/1)
- LRAT: Leber congenital amaurosis (ORPHA:65, frequent)
- BDNF: Congenital central hypoventilation syndrome (ORPHA:661, occasional)
- RPS6KC1: neurodevelopmental disorder with spasticity, thin corpus callosum, and decreased brain white matter (OMIM:621460, 5/12)
- NDC1: neurodevelopmental disorder with achalasia, polyneuropathy, and alacrima (OMIM:621328, 4/4)
- GORAB: Geroderma osteodysplastica (ORPHA:2078, frequent)
- H4C5: Tessadori-Van Haaften neurodevelopmental syndrome 3 (OMIM:619950, 2/17)
- NSUN3: combined oxidative phosphorylation deficiency 48 (OMIM:619012, 1/1)
- PDHB: Pyruvate dehydrogenase E1-beta deficiency (ORPHA:255138, frequent)
- TBCB: neurodevelopmental disorder with behavioral abnormalities and childhood-onset spastic paraplegia (OMIM:621382, 1/1)
- AP4B1: Severe intellectual disability and progressive spastic paraplegia (ORPHA:280763, very frequent)
- CCDC78: congenital myopathy with internal nuclei and atypical cores (OMIM:614807)
- ZMYM2: neurodevelopmental-craniofacial syndrome with variable renal and cardiac abnormalities (OMIM:619522, 3/19)
- CSNK2A1 (casein kinase 2 alpha 1): Okur-Chung neurodevelopmental syndrome (OMIM:617062, 4/5)
- SDHB: mitochondrial complex 2 deficiency, nuclear type 4 (OMIM:619224, 1/1)
- PMS1: Lynch syndrome (ORPHA:144, frequent)
- STIM1: combined immunodeficiency due to STIM1 deficiency (OMIM:612783, 3/3)
- WDR4 (WDR4 tRNA N7-guanosine methyltransferase non-catalytic subunit): Galloway-Mowat syndrome (ORPHA:2065, occasional)
- CEP57: Mosaic variegated aneuploidy syndrome (ORPHA:1052, occasional); mosaic variegated aneuploidy syndrome 2 (OMIM:614114, 1/4)
- LRRK1: osteosclerotic metaphyseal dysplasia (OMIM:615198, 1/1)
- MRPS2: combined oxidative phosphorylation deficiency 36 (OMIM:617950, 2/2)
- VARS1: neurodevelopmental disorder with microcephaly, seizures, and cortical atrophy (OMIM:617802, 2/2)
- DBH: Dopamine beta-hydroxylase deficiency (ORPHA:230, occasional); orthostatic hypotension 1 (OMIM:223360, 2/6)
- TULP1: Leber congenital amaurosis (ORPHA:65, frequent)
- POMT2: Muscle-eye-brain disease (ORPHA:588, frequent); muscular dystrophy-dystroglycanopathy (congenital with brain and eye anomalies), type A1 (OMIM:236670); Walker-Warburg syndrome (ORPHA:899, very frequent); 1 more
- HNRNPU: 1q44 microdeletion syndrome (ORPHA:238769, very frequent)
- ADCY5: dyskinesia with orofacial involvement, autosomal dominant (OMIM:606703, 1/2)
- SIM1: Obesity due to SIM1 deficiency (ORPHA:369873)
- PAX6: Aniridia-cerebellar ataxia-intellectual disability syndrome (ORPHA:1065, frequent)
- GALC: Krabbe disease (OMIM:245200)
- CEP120: Joubert syndrome with ocular anomaly (ORPHA:220493, very frequent); Joubert syndrome 31 (OMIM:617761, 4/4); Isolated Joubert syndrome (ORPHA:475, very frequent)
- GCDH: glutaryl-CoA dehydrogenase deficiency (OMIM:231670)
- UFD1: 22q11.2 deletion syndrome (ORPHA:567, very frequent)
- CRAT: neurodegeneration with brain iron accumulation 8 (OMIM:617917, 1/1)
- CTCF: CTCF-related neurodevelopmental disorder (OMIM:615502, 22/39); CTCF-related neurodevelopmental disorder (ORPHA:363611, frequent)
- FOXG1: FOXG1 disorder (OMIM:613454, 4/4); FOXG1 syndrome due to 14q12 microdeletion (ORPHA:261144, very frequent)
- ALG12: ALG12-congenital disorder of glycosylation (OMIM:607143, 1/1); ALG12-CDG (ORPHA:79324, frequent)
- ETFDH: multiple acyl-CoA dehydrogenase deficiency (OMIM:231680)
- AMPD1: myopathy due to myoadenylate deaminase deficiency (OMIM:615511, 1/10)
- CHEK2 (checkpoint kinase 2): Familial colorectal cancer Type X (ORPHA:440437, frequent)
- OTX2: Leber congenital amaurosis (ORPHA:65, frequent); syndromic microphthalmia type 5 (OMIM:610125)
- SPTBN2: spinocerebellar ataxia type 5 (OMIM:600224, 1/1)
- FBP1: Fructose-1,6-bisphosphatase deficiency (ORPHA:348, occasional); fructose-1,6-bisphosphatase deficiency (OMIM:229700)
- CHMP1A: pontocerebellar hypoplasia type 8 (OMIM:614961, 2/6)
- KMT2D: Kabuki syndrome (ORPHA:2322, frequent); Kabuki syndrome 1 (OMIM:147920, 22/32)
- ERF: Chitayat syndrome (OMIM:617180, 1/6)
- TUBB3: Tubulinopathy-associated dysgyria (ORPHA:467166, occasional); Congenital fibrosis of extraocular muscles (ORPHA:45358, occasional)
- TRPV4: Autosomal dominant congenital benign spinal muscular atrophy (ORPHA:1216, very frequent)
- ARSA: metachromatic leukodystrophy, juvenile form (OMIM:250100)
- NAGA: alpha-N-acetylgalactosaminidase deficiency type 1 (OMIM:609241); Alpha-N-acetylgalactosaminidase deficiency type 1 (ORPHA:79279, very frequent)
- RNU12: autosomal recessive spinocerebellar ataxia 33 (OMIM:620208, 5/6)
- SON: ZTTK syndrome (OMIM:617140, 20/26)
- MPDU1: MPDU1-congenital disorder of glycosylation (OMIM:609180, 2/3)
- TRIP13: Mosaic variegated aneuploidy syndrome (ORPHA:1052, occasional)
- POMGNT1: Muscle-eye-brain disease (ORPHA:588, frequent); Walker-Warburg syndrome (ORPHA:899, very frequent)
- PSMB1: neurodevelopmental disorder with microcephaly, hypotonia, and absent language (OMIM:620038, 2/2)
- VPS4A: cerebellar hypoplasia-intellectual disability-congenital microcephaly-dystonia-anemia-growth retardation syndrome (OMIM:619273, 5/6)
- PRPH2: Leber congenital amaurosis (ORPHA:65, frequent)
- FGFR1: Kallmann syndrome (ORPHA:478, occasional)
- GABRD: Genetic epilepsy with febrile seizure plus (ORPHA:36387, occasional); 1p36 deletion syndrome (ORPHA:1606, very frequent)
- ZNF668: neurodevelopmental disorder with poor growth, large ears, and dysmorphic facies (OMIM:620194, 3/3)
- CA8: Dysequilibrium syndrome (ORPHA:1766, very frequent)
- SCO2: cardioencephalomyopathy, fatal infantile, due to cytochrome c oxidase deficiency 1 (OMIM:604377, 20/23); mitochondrial complex IV deficiency, nuclear type 1 (OMIM:220110, 2/2)
- DDR2: spondyloepimetaphyseal dysplasia-short limb-abnormal calcification syndrome (OMIM:271665, 11/20)
- RPL10: X-linked microcephaly-growth retardation-prognathism-cryptorchidism syndrome (ORPHA:435938, obligate); intellectual developmental disorder, X-linked, syndromic 35 (OMIM:300998, 3/3)
- PDX1: Isolated permanent neonatal diabetes mellitus (ORPHA:99885, occasional)
- SMPD1: Niemann-Pick disease type A (OMIM:257200); Infantile neurovisceral acid sphingomyelinase deficiency (ORPHA:77292, frequent); Chronic neurovisceral acid sphingomyelinase deficiency (ORPHA:618891, occasional)
- PYCR1: Geroderma osteodysplastica (ORPHA:2078, frequent)
- PIGL: CHIME syndrome (OMIM:280000)
- B3GALT6: spondyloepimetaphyseal dysplasia with joint laxity, type 1, with or without fractures (OMIM:271640, 1/7); B3GALT6-related spondylodysplastic Ehlers-Danlos syndrome (ORPHA:536467, frequent); Ehlers-Danlos syndrome, spondylodysplastic type, 2 (OMIM:615349, 9/14)
- DPYD: dihydropyrimidine dehydrogenase deficiency (OMIM:274270)
- SSR4: SSR4-congenital disorder of glycosylation (OMIM:300934, 9/9)
- GET4: congenital disorder of glycosylation, type IIy (OMIM:620200, 1/1)
- FGF12: developmental and epileptic encephalopathy, 47 (OMIM:617166, 1/2)
- PPM1D (protein phosphatase, Mg2+/Mn2+ dependent 1D): intellectual developmental disorder with gastrointestinal difficulties and high pain threshold (OMIM:617450, 10/14)
- EGR2: Charcot-Marie-Tooth disease type 3 (OMIM:145900)
- CHD8: intellectual developmental disorder with autism and macrocephaly (OMIM:615032, 9/39)
- TUBB4B: Leber congenital amaurosis (ORPHA:65, frequent)
- SLC22A5: systemic primary carnitine deficiency disease (OMIM:212140)
- GRIN2A: epilepsy, focal, with speech disorder and with or without impaired intellectual development (OMIM:245570, 4/6)
- BMP1: osteogenesis imperfecta type 13 (OMIM:614856, occasional)
- BAZ1B: Williams syndrome (ORPHA:904, frequent)
- DAG1: muscular dystrophy-dystroglycanopathy (congenital with brain and eye anomalies), type A9 (OMIM:616538); Walker-Warburg syndrome (ORPHA:899, very frequent)
- STAT3: Isolated permanent neonatal diabetes mellitus (ORPHA:99885, occasional)
- COL6A3: Ullrich congenital muscular dystrophy 1C (OMIM:620728, 5/5)
- SLC25A22: Epilepsy of infancy with migrating focal seizures (ORPHA:293181, frequent); developmental and epileptic encephalopathy, 3 (OMIM:609304)
- CSPP1: Joubert syndrome 21 (OMIM:615636); Isolated Joubert syndrome (ORPHA:475, very frequent)
- MYL1: congenital myopathy with reduced type 2 muscle fibers (OMIM:618414, 2/2)
- EXTL3: immunoskeletal dysplasia with neurodevelopmental abnormalities (OMIM:617425, 3/3); Skeletal dysplasia-T-cell immunodeficiency-developmental delay syndrome (ORPHA:508533, frequent)
- OTC: Ornithine transcarbamylase deficiency (ORPHA:664, frequent)
- PROK2: Kallmann syndrome (ORPHA:478, occasional)
- OCRL: oculocerebrorenal syndrome (OMIM:309000)
- TP53RK: Galloway-Mowat syndrome 4 (OMIM:617730, 3/4); Galloway-Mowat syndrome (ORPHA:2065, occasional)
- BTD: biotinidase deficiency (OMIM:253260, 27/31); Biotinidase deficiency (ORPHA:79241, frequent)
- FASTKD2: mitochondrial complex IV deficiency, nuclear type 1 (OMIM:220110, 2/2)
- PEX5: Infantile Refsum disease (ORPHA:772, frequent); Neonatal adrenoleukodystrophy (ORPHA:44, very frequent); peroxisome biogenesis disorder 2A (Zellweger) (OMIM:214110)
- SNAI2: Piebaldism (ORPHA:2884, occasional)
- NPHP1: Joubert syndrome with renal defect (ORPHA:220497, very frequent); Joubert syndrome with renal defect (OMIM:609583, 1/2)
- PGM3: immunodeficiency 23 (OMIM:615816, 3/7)
- C18orf32: glycosylphosphatidylinositol biosynthesis defect 25 (OMIM:619985, 1/1)
- LRP5: osteoporosis-pseudoglioma syndrome (OMIM:259770, 1/4)
- INS (insulin): Isolated permanent neonatal diabetes mellitus (ORPHA:99885, occasional)
- ATP6V0A2: wrinkly skin syndrome (OMIM:278250); autosomal recessive cutis laxa type 2A (OMIM:219200)
- MPZ (myelin protein zero): neuropathy, congenital hypomyelinating, 2 (OMIM:618184, 2/2); Charcot-Marie-Tooth disease type 3 (OMIM:145900)
- CWF19L1: autosomal recessive spinocerebellar ataxia 17 (OMIM:616127, 3/3)
- CRB1: Leber congenital amaurosis (ORPHA:65, frequent)
- ASH1L: intellectual developmental disorder, autosomal dominant 52 (OMIM:617796, 1/2)
- STX1A: Williams syndrome (ORPHA:904, frequent)
- PRDM16: 1p36 deletion syndrome (ORPHA:1606, very frequent)
- POU4F1: ataxia, intention tremor, and hypotonia syndrome, childhood-onset (OMIM:619352, 4/4)
- HYLS1: Isolated Joubert syndrome (ORPHA:475, very frequent)
- HIVEP2: intellectual developmental disorder, autosomal dominant 43 (OMIM:616977, 7/9)
- DHCR7 (7-dehydrocholesterol reductase): Smith-Lemli-Opitz syndrome (ORPHA:818, very frequent); Smith-Lemli-Opitz syndrome (OMIM:270400, 1/1)
- COX15 (cytochrome c oxidase assembly factor COX15): cardioencephalomyopathy, fatal infantile, due to cytochrome c oxidase deficiency 2 (OMIM:615119, 1/1); mitochondrial complex IV deficiency, nuclear type 1 (OMIM:220110, 2/2)
- SLC6A1: Epilepsy with myoclonic-atonic seizures (ORPHA:1942, very rare); Proximal 3p25.3 microdeletion syndrome (ORPHA:435638, frequent); epilepsy with myoclonic atonic seizures (OMIM:616421, 1/10)
- ALDH3A2: Sjögren-Larsson syndrome (ORPHA:816, very rare)
- MIPEP: lethal left ventricular non-compaction-seizures-hypotonia-cataract-developmental delay syndrome (OMIM:617228, 4/4)
- MED16: Guillouet-Gordon syndrome (OMIM:621220, 2/2)
- RARS2: pontocerebellar hypoplasia type 6 (OMIM:611523)
- UBAP2L: neurodevelopmental disorder with impaired language, behavioral abnormalities, and dysmorphic facies (OMIM:620494, 8/16)
- PEX11B: Infantile Refsum disease (ORPHA:772, frequent); Neonatal adrenoleukodystrophy (ORPHA:44, very frequent)
- JPH1: congenital myopathy 25 (OMIM:620964, 1/1)
- RNASEH2C: Aicardi-Goutieres syndrome 3 (OMIM:610329)
- ABCD4: methylmalonic acidemia with homocystinuria, type cblJ (OMIM:614857, 2/2)
- LARGE1 (LARGE xylosyl- and glucuronyltransferase 1): muscular dystrophy-dystroglycanopathy type B6 (OMIM:608840, 1/1); Muscle-eye-brain disease (ORPHA:588, frequent); muscular dystrophy-dystroglycanopathy (congenital with brain and eye anomalies), type A1 (OMIM:236670); 1 more
- HNRNPH2: intellectual developmental disorder, X-linked, syndromic, Bain type (OMIM:300986, 6/6)
